mitotic spindle organization
Dictyostelium discoideum, Gene Ontology annotations

A process that is carried out at the cellular level which results in the assembly, arrangement of constituent parts, or disassembly of the microtubule spindle during a mitotic cell cycle.

Identifier: GO:0007052
Synonyms: mitotic spindle organisation; spindle organization and biogenesis during mitosis
Parent terms: is a spindle organization; is a microtubule cytoskeleton organization involved in mitosis
Child terms with annotated genes: mitotic spindle elongation (3); mitotic spindle disassembly (2); mitotic spindle assembly (9)
Aspect: biological process
Evidence codes: IBA biological aspect of ancestor; IEA electronic annotation; IMP mutant phenotype

Genes annotated directly (5):
- icpA (inner centromere protein, ARK binding region family protein): acts upstream of or within, IMP PMID:16339076
- scrA (hypothetical protein): acts upstream of or within, IMP PMID:20530573
- kif6 (SAM domain-containing protein): acts upstream of or within, IMP PMID:19286984
- tacc1 (transforming acidic coiled-coil-containing protein): involved in, IEA
- myoC (class I myosin): acts upstream of or within, IMP PMID:21712373

Genes annotated directly: involved in, IBA (9):
DDB_G0276805, ppp2r4, dynF, aurK, tubC, mtaA, DDB_G0279655, plk, dhcA

Further genes annotated to more specific terms (11):
- DDB_G0276779 (WD40 repeat-containing protein)
- DDB_G0280249 (hypothetical protein)
- DDB_G0282215 (AAA ATPase domain-containing protein)
- DDB_G0282241 (hypothetical protein)
- DDB_G0284219 (hypothetical protein)
- DDB_G0285313 (hypothetical protein)
- DDB_G0290509 (centrosomal protein 55 kDa)
- gskA (GSK family protein kinase)
- kif13 (kinesin family member 13)
- kif2 (kinesin family member 2)
- kif4 (kinesin family member 4)
